Organism: Homo sapiens
Source: Harmonizome dataset DisGeNET Gene-Disease Associations
Set type: disease
Association: gene-disease associations curated from genetic association studies
Measurement: genetic association by data aggregation from genome-wide association and other genetic association studies

Genes (77):
- ACADSB (acyl-CoA dehydrogenase short/branched chain)
- ADD3 (adducin 3)
- ADGRG1 (adhesion G protein-coupled receptor G1)
- ADNP (activity dependent neuroprotector homeobox)
- ATF6 (activating transcription factor 6)
- ATRX (ATRX chromatin remodeler)
- ATXN3 (ataxin 3)
- BCOR (BCL6 corepressor)
- BCORL1 (BCL6 corepressor like 1)
- BLOC1S3 (biogenesis of lysosomal organelles complex 1 subunit 3)
- BPTF (bromodomain PHD finger transcription factor)
- CDC42 (cell division cycle 42)
- CNGA3 (cyclic nucleotide gated channel subunit alpha 3)
- CNGB3 (cyclic nucleotide gated channel subunit beta 3)
- COL4A1 (collagen type IV alpha 1 chain)
- CRIPT (CXXC repeat containing interactor of PDZ3 domain)
- DES (desmin)
- DNMBP (dynamin binding protein)
- DPAGT1 (dolichyl-phosphate N-acetylglucosaminephosphotransferase 1)
- EBF3 (EBF transcription factor 3)
- EFNB1 (ephrin B1)
- ERBB4 (erb-b2 receptor tyrosine kinase 4)
- FA2H (fatty acid 2-hydroxylase)
- FBN1 (fibrillin 1)
- FMN2 (formin 2)
- GATAD2B (GATA zinc finger domain containing 2B)
- GNAT2 (G protein subunit alpha transducin 2)
- H3-3A (H3.3 histone A)
- HADHA (hydroxyacyl-CoA dehydrogenase trifunctional multienzyme complex subunit alpha)
- IRF2BPL (interferon regulatory factor 2 binding protein like)
- KDM1A (lysine demethylase 1A)
- KDM6B (lysine demethylase 6B)
- KIF21A (kinesin family member 21A)
- LYRM7 (LYR motif containing 7)
- MC1R (melanocortin 1 receptor)
- MRPS34 (mitochondrial ribosomal protein S34)
- MYF5 (myogenic factor 5)
- NES (nestin)
- NGLY1 (N-glycanase 1)
- OCA2 (OCA2 melanosomal transmembrane protein)
- P4HTM (prolyl 4-hydroxylase, transmembrane)
- PDE6C (phosphodiesterase 6C)
- PDE6H (phosphodiesterase 6H)
- PEX1 (peroxisomal biogenesis factor 1)
- PHIP (PHIP subunit of CUL4-Ring ligase complex)
- PHOX2A (paired like homeobox 2A)
- PIGQ (phosphatidylinositol glycan anchor biosynthesis class Q)
- PRPS1 (phosphoribosyl pyrophosphate synthetase 1)
- PRR12 (proline rich 12)
- PTRH2 (peptidyl-tRNA hydrolase 2)
- PUF60 (poly(U) binding splicing factor 60)
- RPGR (retinitis pigmentosa GTPase regulator)
- SCO2 (synthesis of cytochrome C oxidase 2)
- SEPSECS (Sep (O-phosphoserine) tRNA:Sec (selenocysteine) tRNA synthase)
- SLC17A5 (solute carrier family 17 member 5)
- SLC25A46 (solute carrier family 25 member 46)
- SLC35A2 (solute carrier family 35 member A2)
- SLC6A8 (solute carrier family 6 member 8)
- SMAD3 (SMAD family member 3)
- SNX14 (sorting nexin 14)
- SON (SON DNA and RNA binding protein)
- SOX5 (SRY-box transcription factor 5)
- SRCAP (Snf2 related CREBBP activator protein)
- TANGO2 (transport and golgi organization 2 homolog)
- TBX1 (T-box transcription factor 1)
- TGFB3 (transforming growth factor beta 3)
- TGFBR1 (transforming growth factor beta receptor 1)
- TGFBR2 (transforming growth factor beta receptor 2)
- TMEM231 (transmembrane protein 231)
- TMEM67 (transmembrane protein 67)
- TUBB3 (tubulin beta 3 class III)
- TYR (tyrosinase)
- UBA5 (ubiquitin like modifier activating enzyme 5)
- UBE3A (ubiquitin protein ligase E3A)
- WARS2 (tryptophanyl tRNA synthetase 2, mitochondrial)
- XPA (XPA, DNA damage recognition and repair factor)
- ZC4H2 (zinc finger C4H2-type containing)

Set: Exotropia
Link: https://www.disgenet.org/browser/0/1/0/C0015310
